# bile canaliculus

Organism: Mus musculus
Source: Alliance of Genome Resources curated wild-type expression
Aspect: anatomical structure

Genes expressed here (1):
- Dpp4 (dipeptidylpeptidase 4): (TS28, immunohistochemistry) PMID:22497843

Identifier: EMAPA:36534
Parent terms: part of liver lobule
